TBL1XR1 (TBL1X/Y related 1)
Homo sapiens, ChIP-Atlas target genes

Method: ChIP-seq peaks within 1 kb of the transcription start site, averaged over public experiments; at most 1,000 genes are listed

Genes ranked by mean peak score (1000):
MTRNR2L2, MTRNR2L8, RGPD2, RGPD1, SLC45A4, MTRNR2L9, CWC25, SSNA1, ANAPC2, CRLS1, WDR74, NDUFS7, NUP107, CHMP4B, NOC4L, DDX51, PRMT5, RPS7, IPO4, DPP9, RBM42, LRIF1, ALKBH3, AP2B1, TBL3,
TBL1X, RPS6KB2, NCOA7, NME1-NME2, NME1, ILF2, C3orf86P, LUC7L2, FMC1-LUC7L2, FMC1, MRPL20, FAM149B1, ECD, CCDC59, FASTKD1, WASHC2C, TOP3B, MOB1B, RBBP5, NUP153, HAUS5, GBA1, NUP214, SSBP1, MTRNR2L10,
FANCD2, NHLRC1, STX16, KANSL3, POLG, PEX3, ADAT2, ALG10B, WASHC2A, LTA4H, PPP6R1, JOSD2, BDP1, MED23, HEXA, RPL9, LIAS, POLR3E, HSPA6, GPR137, RPS20, SACM1L, GP1BB, SSU72, H4C3,
SF3A3, JRK, KNL1, TRMT2A, RANBP1, FBXL19, BRAF, TNFAIP1, IFT20, ZNF268, POMZP3, FAF2, HIKESHI, NFE2, MRPL16, ZNF26, SCAP, CCAR2, METTL26, CCDC86, PDE4A, PPIL4, C19orf53, TOR1AIP1, VWA7,
SIRT4, SMARCD2, NDUFS3, KBTBD4, DSTYK, TMEM259, MTRNR2L6, H4C4, NUF2, PPARD, RBKS, LZTFL1, BCAR3, BABAM2, INTS12, GSTCD, C21orf58, TMEM242, ZNF721, PIGG, NOP9, DHRS1, CDK12, STX18, PRAME,
SNRPB2, BOD1L1, STAT3, HMGN4, ADPGK, H4C11, DHDDS, AASDH, PRDX1, H4C12, BAD, LDLR, CCDC146, TRIP4, RNF166, CTU2, MAP1LC3B2, CLPB, TRIAP1, POLDIP3, GTF2H3, EIF2B1, MRPS31, TRMT61B, MAGOH,
TRMT44, TMEM208, FBXL9P, ACOX3, SF3B5, USP30, ATXN1L, KLHL20, CDK11A, TACO1, MRPL44, RAB11A, RANBP2, MRPL55, RRM1, ZNF451, PSMF1, MITD1, ZNF529, CNOT2, DHX8, MED20, BYSL, BMS1, TBC1D19,
NDUFB7, MARCHF2, ZNF839, ST6GAL1, HDAC6, ZBTB45, RLF, GFM1, DRG2, PHF12, DMAP1, SF3B6, MRPS15, FAM228B, CFAP418, GALK2, MVK, PPCDC, TTC1, H4C8, ZGPAT, VNN3P, ARFRP1, RBM28, TRMO,
MTF2, UCKL1, DCP1A, IL1R1, TMEM101, SLFN14, MRPL2, KLC4, DCT, INO80B, ALKBH7, MARCHF8, GPAM, RNF139, RPL12, LRSAM1, EIF3F, MRM3, GLOD4, HES4, MRPL40, HIRA, WHR1, DXO, PAFAH2,
YJU2, TIA1, DUS2, DDX28, PARL, EIF2D, LPCAT3, ANKS4B, TCP11L2, MRPS18C, HELQ, TMBIM1, RPL29, POLR2J3, H4C15, H4C14, ZBTB4, POLR2A, MCOLN1, SMG8, PCIF1, NDUFAF1, NPAS4, WDR4, MAN2A2,
DCAF10, PPIG, OGDH, SNAP47, MTIF2, JMJD4, NUDT3, POLR1H, VILL, RAB11B, KIF15, KIAA1143, NR4A1, FRA10AC1, ZSCAN12, SKIC2, NELFE, DPY19L4, SNRPE, HEXIM1, CCNL1, ZNF426, COPS2, C12orf57, SLC25A32,
FAM107B, DCAF13, IPO11, GYPB, MAGOHB, CDK5RAP1, GTF3C3, NFAT5, KLHL12, GHITM, TMCO6, PAK1IP1, C6orf52, RARS1, PUM3, CYCS, HINT3, ZNFX1, NUP54, KMT2A, BOD1, VPS33A, ORC4, MBD5, AURKAIP1,
ORMDL3, BNIP3L, NEURL2, CTSA, AIFM2, ETV4, DNAJB12, INTS5, LYL1, INO80C, VPS37B, LAMP1, FDXACB1, CFAP68, BAX, SLC39A3, APTX, RPS8, RPF1, PIWIL2, NOL7, CMIP, B4GAT1, ZBTB40, CASS4,
RPS3A, PPP6R3, ZNF501, BCL6, SEC22B, ZNF165, ZNF593, ZNF263, C1orf232, KMT5A, FEM1A, CSTF1, AURKA, ZNF554, RAD51AP2, RPLP2, CLTC, CTNNB1, TCEA2, RPIA, U2SURP, KIAA1586, WDR36, TSSC4, SIRT1,
MST1, GZF1, TRUB2, COQ4, METTL9, GYPA, FUS, FKBP8, TAF11, DDX18, AP3S2, TATDN3, NSL1, DNAJB2, YIPF2, TIMM29, PCK1, CCNC, GYPE, COPS4, DNAJB4, MAN2C1, CHCHD2, BANP, RPL27,
TFPT, PRPF31, ANKRD40, TBC1D22A, IFRD2, METTL25B, OXNAD1, ISG20L2, E2F6, DPH3, ALOXE3, UTP3, SAR1B, WDR24, IRF9, TUT1, BNIP1, WDTC1, WDR70, PGBD4, MTMR9, MRPS28, EMC7, SLC25A37, SCAND1,
ZER1, MARCHF7, THOC1, GTPBP10, NFE2L2, EIF1AD, BANF1, PAXBP1, NR0B2, PPP2R3B, MED16, BHLHE40, AIG1, SMARCC2, RRP1, SUPV3L1, RFX1, ZNF3, MRPL3, SLC35E1, MRPS23, LDAH, FAM53C, CDC25C, FCF1,
AREL1, POLR2C, PLEKHM3, ILF3, BAG6, PPOX, AP2S1, TOB2, TMUB2, WBP2, SNAP29, PI4KA, NR1H2, CCDC124, WDR11, UBR4, SACK1A, SLC33A1, TSR3, PAK1, GNPTG, FBXO31, TOM1L2, DRC3, GSTA4,
UROD, ZCCHC4, TOX4, RAB2B, PRRG2, NOSIP, CPPED1, CCL3, NR1H3, CHMP1B, ACP2, SSBP2, COPS8, STX4, USP3, TMEM9, MRPL21, IGHMBP2, DUS1L, GARS1, CALM1, SH2B1, ING4, BRF2, ZNF76,
ELF1, GARIN5A, EMC10, PLEKHG2, DDX19A, AOPEP, TSLIG3B, MAPKAPK5, TEFM, COMMD1, VPS25, SELENOH, MAP3K7, HERC1, GTF2H2C_2, BTNL10P, DDIT4, C6orf89, USP14, TPR, SLF1, RAD23B, ODR4, KIAA0825, SKIL,
CA1, HSP90AB1, YARS1, POLR1F, C1D, PSMD3, DVL2, ZNF510, SMG5, OPA1, SOCS2, HECA, KDM1A, JOSD1, COMMD4, TUFM, TMED10, FAM227B, SLX9, DTWD1, SDE2, USP37, CNOT9, SNX17, EIF2B4,
AP5S1, ZNF335, PEF1, KDM5A, CCDC77, IFT56, RHBDD1, SLC25A3, KRR1, HOMER1, AP5Z1, SMIM12, AQR, NSA2, GFM2, SPNS1, RWDD1, MAMSTR, GTF2H2C, CCNT1, TMEM167B, DRAP1, C11orf68, TFR2, RNPS1,
OXSR1, ZNF181, TMEM183A, SPTLC1, PEX10, COPS7B, WDR75, EMC4, KAT5, RAD23A, QTRT2, CLNS1A, CCDC191, TNPO2, MTRNR2L1, TTI2, TMEM222, SUPT7L, SLC4A1AP, IFTAP, MTHFSD, POLR2J, CDKL3, TRIB1, SPINK4,
TSFM, NSUN4, COX16, SNIP1, RRP15, MED15, GTF2H4, ALG10, UCHL5, RO60, LRRC37A3, AP1G1, UBB, RPS28, NDUFA7, GTF2B, NFXL1, RPL37, PHF7, BAP1, ZC3H10, G6PC3, ATF3, NECAP2, DENR,
LONRF3, PHB2, MRPL1, DAGLA, MIB2, ANAPC5, RPS29, RHOT1, ZNF391, SLC44A1, RPL24, PMPCB, ST3GAL2, TPRKB, CCT4, PRPF6, OBSL1, NFX1, INHA, SPHK2, RPL18, TOGARAM1, KLHL28, HMX3, UBE4A,
RBM23, PRCC, EEF1A1, TAL1, MED27, MAPK1, HEMGN, GTF2H2, RPL23, PPEF1, TTI1, RPRD1B, MRPS7, INTS1, HNRNPA1L2, GGA3, SRSF2, MFSD11, RCC1, SNRPB, PTK2, NDC80, METTL4, SERP1, PBLD,
HNRNPH3, EIF2A, RNF121, LOC100133315, IDH3B, TANK, EPS15, LAMTOR5, POLR1B, P2RX6, ZNF256, RANBP6, PCBP2, RTEL1, HMBS, TNFAIP3, SRSF7, MMACHC, CCDC163, PI16, DUS3L, CDIPT, SHF, JUN, FRG1,
RIPOR3, HUS1, TMEM230, COASY, WNK4, MRPL24, MDC1, CHMP4A, AAR2, SLC39A10, LONP2, ABCC11, NRL, KCTD5, KDM3B, DCLRE1B, C1orf159, AP4B1, SCNM1, LYSMD1, FOXJ3, RBPJ, CTDP1, UQCC4, TOMM6,
TBX6, PPIP5K2, GIN1, ACBD4, TRUB1, SPATC1L, POR, TMEM41A, LY9, TFEB, ILRUN, ZNF106, CALCOCO1, TJP3, WDR53, FBXO45, BTG1, ULK4, SAXO2, HBP1, EFL1, SRSF3, ELL2, ZNF23, RPL38,
GNB2, CAB39, CIC, ATP2C1, DHRS13, TMEM115, SLC25A16, COX18, TOB1, WDFY1, SLC7A11, LRRC47, DHX40, SDR39U1, RPS26, MYL5, ATP5ME, ADPRS, ZKSCAN4, PEX12, MORF4L1, FBXO48, DNAJC11, APLF, WASHC5,
TTC14, NSMCE2, NXF1, ZBED8L, WBP4, MFAP3, FAM114A2, PURB, NUP155, C12orf43, PDSS2, ARL14EP, RBSN, PDE12, IFT38, ERLIN2, ATL2, ZNF497, TFRC, ZNF609, SLC30A6, NUDCD1, CNKSR3, POLR2J2, NOP14,
GRK4, EIF3G, CCDC107, PRICKLE4, NAT10, LARS1, FRS3, DFFA, CFAP410, ZSCAN31, UBFD1, RPS14, EARS2, NDUFV1, IMPACT, H2BC8, H2AC8, CSTF2T, CITED2, USP9X, LSP1, MRPS10, UPF2, OTUD7B, MIA3,
LOXL3, DOK1, ZNF528, RTF2, RAB4B, NKIRAS1, SLX1B, SLX1A, S100PBP, GOLGA1, BOLA2B, BOLA2, BRCA1, RPS6KC1, MKRN2, ATG5, NUP42, HERC5, ANG, TAGLN2, RNF43, NOL10, DRC8, WDPCP, SIRT2,
NOL12, NFKBIB, MDH1, ADGRF3, ZNF266, ITPR1, EIF1B, DNAJC2, ZNF226, ABT1, SBNO1, DDX23, NFKBIA, KEL, GET4, UBE2B, TARS1, SPATA4, SEC24C, RNF168, ZNF805, RPL31, PCNX3, BLVRB, UBXN6,
KPTN, CPSF1, ZBTB21, PICALM, ZNF212, SRRD, PARP2, HPS4, HPN, BLOC1S5, SLC25A45, FAM117B, GGNBP2, COMMD2, CCDC174, USP6NL, ALG1, DR1, AMD1, VPS13D, ZNF425, ZNF398, RHAG, ERCC6L2, ATR,
RPS2, RPL34, CRBN, NEK2, LOC388282, SLIRP, N4BP1, MRPS18B, ALKBH1, ZCWPW1, TTC12, SNRPF, MEPCE, TMEM87B, NUP133, NOP16, HIGD2A, ARL6IP1, LAS1L, TIMM10, ZMPSTE24, SULT2B1, STOML2, DPH7, CBLL1,
RNASE4, PITHD1, NBN, RIMOC1, TRIB3, PUS10, PEX13, WDR46, PFDN6, CX3CL1, NAF1, SGTA, RNASEK, NFKBIZ, DHX33, RPL10A, LSG1, UBA52, SREBF1, RMDN3, COXFA4, MAF1, LANCL2, CALM2, ATP5MF-PTCD1,
ATP5MF, ZNF221, UTP23, TMEM248, SLC24A1, INTS14, HIVEP1, ABHD16A, TRAK2, DYNLT2, STRADB, POLR3B, FBXO34, ERMARD, SPPL2B, LSM7, ADGRG3, USPL1, TLR5, PIM1, NIBAN3, HMGB1, HAL, AMBRA1, NBEAL2,
FBXW7, ERMAP, TRIM6-TRIM34, TRIM6, TBPL1, KBTBD6, INTS6, SEC22C, NSUN6, FOSB, STEEP1, BET1, RFXANK, RBM48, PEX1, NOLC1, MMUT, CENPQ, BORCS8, TMEM69, GPANK1, CSNK2B, CREM, PWP1, BIRC3,
HNMT, ATP5MC2, PRXL2B, PALB2, H4C5, DCTN5, DCAF11, TAS1R1, PRPF18, PPP1R12C, NOL9, STAT1, RPL15, RALGAPA1, GSPT1, SLC30A4, SAMD4A, MAPK8IP3, GABPA, ATP5PF, OSGEP, MGRN1, APEX1, THUMPD1, KEAP1
